# entry

Organism: Homo sapiens
Source: Harmonizome dataset GeneRIF Biological Term Annotations
Set type: biological term
Association: gene-biological term associations from literature-supported statements describing functions of genes
Measurement: association by literature curation

Genes (552):
TERF1 GATA2 F2R SNX17 CCNA1 ICAM1 S100A9 SNX27 LGALS3 CDH1 FOXO4 C1QBP CXCR2 CHEK1 CXCL12 MERTK MCM7 SLC29A1 AXL BRCA2 CCL4 PCNT CEP63 MIR122 CD44
CXCL8 SNTA1 BUB1B HSP90B1 CLEC4G NDEL1 SLCO1A2 TRPV2 ORAI2 DNM2 PDPK1 OCLN TRPC6 CACNA1C PRKCB UBE2K PSEN1 SDC1 DST CBLL1 EGFR STMN1 CFH WASHC2C PHOSPHO2
IFITM3 IL3 RAB34 SMAD4 EPB41 DEFA1 RUNX1 FOXO3 EIF2S1 CD9 HBB CREG1 NPC1 MRC1 ZC3HC1 MEIS1 ANAPC5 BORA CDK6 LRRK2 DBN1 CD82 SLC31A1 IL4I1 IL4
HOMER1 ABI1 DPP4 S1PR1 SDC2 PLCG1 CLSPN MGLL CASP14 GUCY1B2 DICER1 CACNA2D1 CEACAM1 HLA-C CTSL NKRF ELANE ERBB2 MKNK1 ADAM17 EFNB2 PTN USP37 CUX1 ANXA2
CIB1 TOR1A TTK LAMP1 TM4SF5 CD80 MAPK14 NUB1 ARB2A NRP1 ITGA2 MTOR PDGFB MAP2K1 KHDRBS1 SRPK1 AGTR1 PTOV1 SERPINA1 PTK2 CCN2 ARF6 NECTIN1 JPH2 SRSF3
TRPC4 FBXO5 AOC3 SLAMF1 INHBA CTTN CLTC RB1 SMAD2 ITGB8 SLC10A1 TEK CNBP HDAC8 ABCC4 SSB MAPK3 PLK3 KIR2DL4 BRD2 ANAPC2 SNAP25 PILRA MMP3 CDK1
VEGFA PUM2 CYBB DYRK1A CDKN1A EPS15 CDC25A ANAPC11 CD1B TMPRSS2 PIM1 UVRAG NUCLEOLIN PDCD4 PIP5K1A GJA1 SLC8A1 CDKN2A GTF2I IL6 KMT2A PDZK1 CACNA1A SAA1 CCNB1
NFKB1 MTR HNRNPC APOBEC3C BCL2 RFTN1 NR4A1 APOB IGF1R FFAR1 TXNRD1 DKC1 MDK NTRK3 MLXIPL PIK3CG DNM1 HS3ST6 KAT2B CSF3 GNAS HDAC1 ACKR3 S100A10 STIM2
NOX4 IFITM2 KPNA2 ADCY8 IDE ACTA1 FIS1 SELE TRPV6 MAP2K7 F8 TRPM2 CD86 ITGB1 DYNLT1 TRAF1 EFNA2 MYH9 RHOA PKMYT1 FGF2 KCNMA1 SLC10A2 CDC25C CD81
BCL2L11 SERPINB3 CCNA2 ITGB3 HNF1A PLK1 VCAM1 HTT CCL3 CCR2 TRPM3 MDM2 TPCN2 CDKN1B EIF3M TGFBI CADM3 MAPK8 KPNB1 CCL1 ATM JAG1 PF4 MS4A1 P2RY1
TRPC3 APC OTUB1 CLDN1 GSK3B F10 MASTL ITGAL RNMT NANOG PIK3CA LIMD1 IGSF8 TFRC CCR7 AATF CDC25B CD46 LEF1 TNPO3 TRPM4 ROCK2 ADIPOQ CDC14A F2RL1
EGR1 RRBP1 PTPN11 LDLR CLEC4M SARAF POLR2E ICOS APOE KLF6 PIF1 LAMA5 ACE2 TRPV4 VAMP8 PTGS2 CALM1 CD55 BCAR1 JUN ARHGAP32 GZMH STOX1 SERPINE1 ACTR3
MB ITGAV CCND3 PDLIM7 HSP90AA1 CLDN9 TRPC1 MCPH1 IL1B HNRNPD PTPN6 FN1 EIF3C TRAF2 SLC20A1 CSK UBE2L3 MAPK1 ENPP2 ARL13B ANXA6 CD27 RAB5A EPHA2 SEPTIN2
AURKA NHERF1 NUP98 EZR NOTCH2 VDAC3 TGFB1 TNF IRF6 FBXW5 MAPK7 PRKDC ROCK1 HBA1 ITGB6 CCL5 CKMT1B FTL GEM CACNA1G TNFSF14 HDAC3 DLG1 CASP3 PEA15
TOLLIP RAD51 CDK4 TRPA1 PRKCA SKP1 EPS8 NEWENTRY TRPC5 LAMB1 DUOX2 CELF1 PTH CCDC6 PI4KB SERPINF1 ESR1 PDE1A ITGA5 SCN5A HNRNPL PI4KA IGF1 RSAD2 H2AX
CIDEB CDK2 MYCN ITPR1 TRPV5 CIITA NPC1L1 XRCC5 VWF S100A8 ITGB2 PIN1 SLC4A4 AGER RIGI FAS NECTIN2 PKN2 CR2 XRCC6 CACNA1H ACTN2 TNFRSF4 HGF GRK2
CXADR SGK1 CYP19A1 TNPO1 ARAP3 PLSCR1 TPH2 PCM1 CD4 CCR5 HAVCR1 SKP2 PAK1 F11R PEPD BTK MMP1 DEFA5 INSR TLR3 PRKCD PABPC1 VTN RELA VRK1
VDAC1 KLF4 LRPPRC RAC1 F2 CD63 STIM1 SCARB2 CHFR SCARB1 ANPEP XIAP CTSB CLDN6 ACTR2 SEPTIN11 BIK PPIA ITGB7 CSF2 TUBB3 ITPR3 IRF3 RPAIN SLC6A4
ITPR2 VAMP7 MYLK APP NECTIN4 CD209 CAV1 TP53 SRF CDC6 SREBF1 HNRNPA1 CSDE1 RPA2 GJB2 SIRT2 PLCG2 ELAVL1 SHMT1 SLC2A1 CXCR4 GLI1 AKT1 FASLG DMPK
PXN PKD1 FTH1 SCGB1A1 RANBP2 TYRO3 XBP1 IFITM1 CDC42 E2F1 VEGFC COPA EIF5B ADIPOR1 BAG1 ATR MDC1 CDK5RAP3 LAMC1 PTEN CCL2 ELL PIN4 TSC2 EIF4G2
ANGPT1 TRIM5 MTPN POLH ARAP2 ITGAM ADRB2 ILF2 CCND1 TNFRSF14 SOX2 CD38 SERPINB4 HRAS FCN2 LRP6 TRPM7 HAVCR2 EFNB3 ALCAM FOXM1 USP44 KAT8 ORAI1 PRTN3
MYC WFDC1 LUZP6 CUL1 ORAI3 BST2 DMD PHOSPHO1 LAMB2 C1QA ADA FGF1 SRC PSEN2 CCL14 NPC2 STK25 MIR222 FFAR3 EPOR BCL2L1 HNRNPDL FCGR3A PLA2G6 EIF3A
SYK BDNF
